Disease: Charcot-Marie-Tooth disease axonal type 2K
Species: Drosophila melanogaster
Database: Alliance of Genome Resources disease annotations
Description: A Charcot-Marie-Tooth disease type 2 that has material basis in homozygous or compound heterozygous mutation in the GDAP1 gene on chromosome 8q.
Identifier: DOID:0110167
Synonyms: ARCMT2K; autosomal recessive axonal Charcot-Marie-Tooth disease disease type 2K; autosomal recessive axonal CMT4C4; autosomal recessive Charcot-Marie-Tooth disease with hoarseness; Charcot-Marie-Tooth disease, autosomal dominant, type 2K; Charcot-Marie-Tooth disease, axonal, autosomal recessive, Type 2K
Parent terms: is a Charcot-Marie-Tooth disease type 2; is a autosomal dominant disease; is a autosomal recessive disease
Evidence codes: IEA electronic annotation

Associated genes (2):
- Gdap1 (Gdap1): implicated via orthology, IEA based on GDAP1 (Hsa), Gdap1 (Mmu)
- jp (junctophilin): implicated via orthology, IEA based on JPH1 (Hsa)
